Organism: Homo sapiens
Source: miEAA, GO Annotations indirect mature

microRNAs (118):
hsa-miR-606 hsa-miR-20b-5p hsa-miR-145-5p hsa-miR-4694-3p hsa-miR-6804-3p hsa-miR-4524a-5p hsa-miR-497-5p hsa-miR-298 hsa-miR-106b-5p hsa-miR-5006-3p hsa-miR-4524b-5p hsa-miR-6740-5p hsa-miR-6875-3p hsa-miR-4687-5p hsa-let-7a-2-3p hsa-miR-1234-3p hsa-miR-106a-5p hsa-miR-543 hsa-miR-4659b-3p hsa-miR-6792-5p hsa-miR-224-3p hsa-miR-106a-3p hsa-miR-4786-3p hsa-miR-449b-3p hsa-miR-6838-5p
hsa-miR-4747-3p hsa-miR-3158-3p hsa-miR-4446-5p hsa-miR-3074-5p hsa-let-7g-3p hsa-miR-373-3p hsa-miR-4707-3p hsa-miR-150-5p hsa-miR-30a-3p hsa-miR-15a-5p hsa-miR-6778-3p hsa-miR-519d-3p hsa-miR-6839-3p hsa-miR-4713-3p hsa-miR-520d-3p hsa-miR-4507 hsa-miR-302b-3p hsa-miR-888-5p hsa-miR-4438 hsa-miR-6765-3p hsa-miR-520c-3p hsa-miR-17-5p hsa-miR-7107-5p hsa-miR-922 hsa-miR-6764-5p
hsa-miR-3190-5p hsa-miR-335-3p hsa-miR-6757-3p hsa-miR-15b-5p hsa-miR-6893-3p hsa-miR-7151-3p hsa-miR-646 hsa-miR-3940-5p hsa-miR-7977 hsa-miR-3942-3p hsa-miR-5196-5p hsa-miR-7152-5p hsa-miR-4755-5p hsa-miR-186-3p hsa-miR-671-5p hsa-miR-7162-5p hsa-miR-6840-3p hsa-miR-574-5p hsa-miR-758-5p hsa-miR-16-5p hsa-miR-182-5p hsa-miR-520a-3p hsa-miR-2115-5p hsa-miR-4659a-3p hsa-miR-4435
hsa-miR-302d-3p hsa-miR-6514-5p hsa-miR-629-5p hsa-miR-5195-3p hsa-miR-522-3p hsa-miR-302c-3p hsa-miR-218-2-3p hsa-miR-610 hsa-miR-302a-3p hsa-miR-493-5p hsa-miR-584-5p hsa-miR-503-5p hsa-miR-3674 hsa-miR-520b-3p hsa-miR-20a-5p hsa-miR-643 hsa-miR-424-5p hsa-miR-520g-3p hsa-miR-4328 hsa-miR-370-3p hsa-miR-4726-3p hsa-miR-1915-3p hsa-miR-302e hsa-miR-372-3p hsa-miR-526b-3p
hsa-miR-4503 hsa-miR-520h hsa-miR-516a-3p hsa-miR-30d-3p hsa-miR-484 hsa-miR-6504-3p hsa-miR-6510-5p hsa-miR-6807-5p hsa-miR-93-5p hsa-miR-520e-3p hsa-miR-155-5p hsa-let-7c-3p hsa-miR-4653-3p hsa-miR-4747-5p hsa-miR-195-5p hsa-miR-30e-3p hsa-miR-628-3p hsa-miR-516b-3p

microRNA set: ciliary basal body-plasma membrane docking (GO:0097711)
